# Jun (Jun proto-oncogene, AP-1 transcription factor subunit) (part 3 of 3)

Organism: Rattus norvegicus
Source: UniBind robust binding sites
Method: ChIP-seq peaks with a well-placed motif match, within 1000 bases of a transcription start site

Genes with a site, most supported first, continued:
Asgr2 Med11 Pld2 Derl2 Slc13a5 Ggt6 Emc6 Tax1bp3 Mnt ENSRNOG00000046405 Wdr81 ENSRNOG00000022502 ENSRNOG00000035537 Blmh Cpd Gosr1 ENSRNOG00000056642 Prpf8 Slc43a2 Crk Abr Pipox Snord4a Snord42a Rab34
Bltp2 ENSRNOG00000060622 LOC120095392 Tmem97 Rhbdl3 Zfp207 Mir632 Ccl2 ENSRNOG00000041437 Slfn5 Slfn9 Slfn2 Rpl30-ps1 Ccl3 ENSRNOG00000051046 Hnf1b AABR07030147.1 Tada2a C10h17orf78 Acaca Mrm1 Dhrs11 Myo19 Usp32 Appbp2
Ypel2 Gdpd1 Prr11 Ska2 Trim37 ENSRNOG00000055105 LOC120095489 ENSRNOG00000057333 Septin4 Vezf1 Msi2 Scpep1 Stxbp4 Cox11 Nme2 ENSRNOG00000054653 Wfikkn2 Acsf2 Ppp1r9b Pdk2 Ttll6 Cdk5rap3 Mrpl10 Lrrc46 Epop
Fbxl20 Pgap3 Mien1 Top2a Smarce1 ENSRNOG00000051194 Kat2a Ghdc Stat5b Aarsd1 Rundc1 Ptges3l Rpl27 Ifi35 Vat1 Nbr1 ENSRNOG00000059976 ENSRNOG00000054769 Etv4 Cd300lg Mpp2 Rundc3a Grn Ccdc43 Gfap
Arhgap27 Plekhm1 Gosr2 Cdc27 Tlk2 Cyb561 Map3k3 ENSRNOG00000050490 Kpna2 Nol11 Psmd12 Fam20a Abca5 Map2k6 ENSRNOG00000059380 Sox9 Slc39a11 Nat9 Slc38a12 Fads6 Hid1 Cdr2l Armc7 Jpt1 Llgl2
Itgb4 Wbp2 Trim47 Trim65 ENSRNOG00000050574 ENSRNOG00000010029 Rhbdf2 ENSRNOG00000054872 Syngr2 Tha1 Cbx2 Rnf213 Endov Rptor Tepsin ENSRNOG00000042653 Bahcc1 Actg1 ENSRNOG00000045723 Arhgdia ENSRNOG00000036685 ENSRNOG00000046410 Slc16a3 Sectm1b Foxk2
Tbcd Qtgal Metrnl Chmp2b Gbe1 LOC120095757 ENSRNOG00000052656 Mrpl39 App Adamts1 Map3k7cl Scaf4 Urb1 ENSRNOG00000059931 Synj1 Paxbp1 Ifnar2 Dnajc28 Smim11 Cbr3 Morc3 Ttc3 Pigp LOC120095762 ENSRNOG00000052451
Ets2 Igsf5 Mx1 Gng5 ENSRNOG00000044629 Ift57 Plcxd2 Cd200l2 Gtpbp8 Zdhhc23 Ccdc191 Qtrt2 Igsf11 Adprh Popdc2 Gtf2e1 Rabl3 Golgb1 Hacd2 Snx4 Lmln Lrch3 Tnk2 Tm4sf19 Ubxn7
Pak2 Dlg1 Bdh1 Xxylt1 Hes1 Plaat1 Mb21d2 Ccdc50 St6gal1 ENSRNOG00000043819 LOC134478780 Dnajb11 Tbccd1 Tmem41a LOC120095693 Ephb3 Dvl3 Or2aj4 Gnb1l Arvcf Zdhhc8 Dgcr2 Lztr1 Med15 Klhl22
Snap29 Pi4ka Ube2l3 Ppm1f Top3b Fgd4 Yars2 Cebpd ENSRNOG00000045755 Snai2 Pds5b Zfp358 Mcoln1 Camsap3 Stxbp2 Cd209a Timm44 Lrrc8e Hmgb1 Pan3 ENSRNOG00000055687 ENSRNOG00000000954 Lnx2 ENSRNOG00000045540 ENSRNOG00000047329
Cyp3a18 Cyp3a2 ENSRNOG00000062029 Cpsf4 Ptcd1 Smurf1 ENSRNOG00000061937 ENSRNOG00000059466 Fscn1 Actb Tnrc18 Wipi2 Mrm2 Mafk Adap1 Dhrsx Asmtl Akap17a Cyp3a9 ENSRNOG00000060512 Taf6 Cnpy4 Lrch4 Mospd3 ENSRNOG00000057927
Serpine1 Orai2 Ywhag Rhbdd2 Nsun5 Tbl2 Dnajc30 Bud23 Cldn4 Mettl27 Limk1 Ncf1 Rcc1l Tmem248 Crcp Gusb Nupr2 Chchd2l2 Sumf2 Psph Sfswap Stx2 ENSRNOG00000000979 ENSRNOG00000057802 Rilpl1
Rilpl2 Arl6ip4 Ogfod2 Hip1r ENSRNOG00000057941 Arpc3 Vps29 Rad9b Sh2b3 ENSRNOG00000001344 Naa25 Tbx3 Wsb2 Gcn1 Unc119b Hnf1a Oasl Trpv4 Ung Svop Chek2 Ulk1 Ep400 Chfr Rnf152
Zcchc2 ENSRNOG00000002791 Serpinb8 LOC120096397 Tfcp2l1 ENSRNOG00000047257 Tmem177 Tmem37 Insig2 Mcm6 Cd55 C4bpa C4bpb Rassf5 Slc41a1 Elk4 Dstyk Pik3c2b Golt1a LOC148001616 Adora1 Arl8a Rnpep Shisa4 Nav1
Ddx59 ENSRNOG00000058197 Nr5a2 Dennd1b Aspm Kcnt2 Niban1 Ncf2 Glul Ier5 Xpr1 Acbd6 Abl2 Serpinc1 Tnfsf18 Fmo3 Scyl3 Ccdc181 Mpzl1 Tada1 ENSRNOG00000051222 Uck2 Lrrc52 Fcrlb Fcgr2b
Pcp4l1 Ufc1 Klhdc9 Usf1 ENSRNOG00000047123 ENSRNOG00000057951 Cd48 Igsf8 Cadm3 Grem2 Fh Sdccag8 Adss2 Ahctf1 Tmem63a Cnih4 Wdr26 Srp9 Degs1 Capn8 Brox Aida Hlx C13h1orf115 Iars2
Bpnt1 Ddx3 Prox1 ENSRNOG00000053694 Flvcr1 Lpgat1 ENSRNOG00000053159 Nek2 Slc30a1 AABR07022168.1 Plxna2 ENSRNOG00000007917 Cr1l Csf2ra Crlf2 Atp5me ENSRNOG00000041613 ENSRNOG00000061409 Rpl5 Tgfbr3 Lrrc8d Klhl8 Slc10a6 Tmem150c ENSRNOG00000059915
Vamp9 Ccni Nup54 Cxcl11 LOC148001247 Uso1 Scarna23l2 Cdkl2 Rchy1 Thap6 ENSRNOG00000057178 Cxcl6 Rassf6 Afm ENSRNOG00000029004 ENSRNOG00000049984 Ugt2b-ps1 Ugt2b34l1 Igfbp7 Srp72 Paics Ppat Tmem165 Chic2 Commd8
Ube2k Ugdh Tmem156 Pgm2 ENSRNOG00000054197 ENSRNOG00000054945 Arap2 Pcdh7 Smim20 Dhx15 Guf1 Gnpda2 Ppargc1a Tapt1 Cpeb2 Rab5a Stx18 Evc Man2b2 ENSRNOG00000061779 ENSRNOG00000055319 Bloc1s4 Tbc1d14 Lrpap1 Hgfac
Add1 ENSRNOG00000052531 Rnvu1-21 Cfap99 Nelfa ENSRNOG00000057641 Tmem129 Slbp Slc5a1 Patz1 Inpp5j Selenom Smtn Slc35e4 Tcn2 Pes1 Gal3st1 Sec14l2 Nipsnap1 Ap1b1 Rasl10a Gas2l1 Polm H2az2 Ccm2
Pkd1l1 Plek Spred2 Actr2 Cep68 Lgalsl ENSRNOG00000056722 ENSRNOG00000054531 Peli1 Ugp2 ENSRNOG00000051501 Commd1 Sptbn1 Psme4 Dlg5 Dusp29 Vcl Zswim8 Sec24c Cfap70 ENSRNOG00000006341 Rpl15 ENSRNOG00000057894 Ngly1 Slc4a7
ENSRNOG00000053511 Thoc7 Fam107a Acox2 Pxk Flnb Gnpnat1 Ddhd1 ENSRNOG00000049130 Cnih1 Cgrrf1 ENSRNOG00000054173 Lgals3 Ttc5 Tep1 Rnase4 Mettl17 Ndrg2 Snord8 Rab2b Tox4 Lrp10 C15h14orf93 Psmb5 Bcl2l2
Zfhx2 Thtpa Pck2 Psme1 Psme2 Rnf31 Mdp1 Cbln3 Khnyn Pspc1 Zdhhc20 Rcbtb1 LOC120097224 Pbk Esco2 Scara3 Ephx2 Ptk2b Kctd9 Cdca2 ENSRNOG00000057138 Mtmr9 Sox7 Msra ENSRNOG00000052066
Ccar2 Rcbtb2 Itm2b Nudt15 Sucla2 Esd Zc3h13 Cog3 Slc25a30 ENSRNOG00000001030 Lacc1 Ccdc122 Dnajc15 Naa16 Kbtbd6 Diaph3 Klf5 ENSRNOG00000061933 Commd6 ENSRNOG00000050367 Tgds Ipo5 Dock9 Tm9sf2 Zmiz1
Dennd6a Pde12 Tasor Cacna1d Dcp1a ENSRNOG00000052302 Rft1 Stimate Snord19 LOC134478790 Nisch ENSRNOG00000048176 Wdfy4 Fam25a Ldb3 Mbl1 Rab8a ENSRNOG00000055748 Myo9b Haus8 Nr2f6 Babam1 Ankle1 Mrpl34 Gtpbp3
Mvb12a ENSRNOG00000059288 ENSRNOG00000054077 Rpl18a Pik3r2 Pgpep1 Rex1bd Sugp2 Armc6 Tssk6 Ndufa13 Lpar2 Gmip Lzts1 ENSRNOG00000061399 Sh2d4a ENSRNOG00000014055 Nat1 Sh3rf1 Hpf1 Gpm6a Vegfc Ing2 Trappc11 Rwdd4
Cenpu Snx25 Tlr3 Cyp4v3 ENSRNOG00000042015 Zdhhc2 Micu3 Trmt9b Lonrf1 Ppp1r3b Tnks Dusp4 Leprotl1 ENSRNOG00000062112 Rab11fip1 Zfp703 ENSRNOG00000060471 Ash2l Lsm1 Bag4 ENSRNOG00000015568 LOC120097673 Golga7 Gins4 Gpat4
Ikbkb Vdac3 Mrps31 Vps36 Mcph1 Kbtbd11 ENSRNOG00000056791 Rasa3 ENSRNOG00000061995 F7 ENSRNOG00000060874 Col4a1 Irs2 ENSRNOG00000059439 Fancc Ptch1 Slc35d2 Prxl2c ENSRNOG00000050485 ENSRNOG00000059954 Qng1 Gkap1 Klhl3 Fbxl21 LOC120098049
Txndc15 B4galt7 Ddx41 Zfp346 Fam120a Phf2 Mirlet7d Dek Tpmt Kdm1b Cap2 Mylip ENSRNOG00000060732 Mak Edn1 Adtrp Nedd9 Nol7 Mcur1 Cd83 Slc35b3 ENSRNOG00000016390 Ssr1 Tpi1l2 ENSRNOG00000056672
Pxdc1 Ripk1 ENSRNOG00000039120 ENSRNOG00000017800 Agtr1a Mrs2 C17h6orf62 ENSRNOG00000016865 ENSRNOG00000048122 Slc17a1 Slc17a3 ENSRNOG00000049649 Hfe ENSRNOG00000061185 ENSRNOG00000055739 ENSRNOG00000057700 ENSRNOG00000045644 ENSRNOG00000046434 ENSRNOG00000057720 ENSRNOG00000058263 Zfp322a ENSRNOG00000056411 ENSRNOG00000058187 ENSRNOG00000051861 ENSRNOG00000053845
ENSRNOG00000060492 ENSRNOG00000057690 Zkscan4 Trim27 Aoah Vps41 Mplkip B3galnt2 Arhgap12 Svil Map3k8 Bambi Epc1 Rab18 Ccny Gtpbp4 LOC120097928 Akr1e2 Akr1c19 Akr1c14 Asb13 Fbh1 Ankrd16 Pfkfb3 Sfmbt2
Atp5f1c Kin Gata3 Celf2 Usp6nl Sec61a2 Prpf18 Meig1 ENSRNOG00000051589 Trdmt1 Vim Stam Nebl ENSRNOG00000059052 Commd3 ENSRNOG00000056540 Msrb2 Otud1 Prtfdc1 ENSRNOG00000059656 Gpr137b Edaradd Mtmr1 F8 Fundc2
Rock1 Snrpd1 Rbbp8 Rmc1 Ankrd29 ENSRNOG00000061749 ENSRNOG00000052389 Rmp24 Elp2 Slc39a6 Mocos Pik3c3 Sap130 Slc25a46 Sft2d3 ENSRNOG00000025745 Ercc3 Gypc Wdr36 ENSRNOG00000050101 LOC120098360 Pkd2l2 Nme5 Brd8 Kif20a
Cdc23 Gfra3 Cdc25c Reep2 LOC120098404 Prob1 Rell2 Hdac3 Fchsd1 Rnf14 ENSRNOG00000059937 ENSRNOG00000013464 Mospd4 Cdo1 Snx2 ENSRNOG00000060504 Zfp608 ENSRNOG00000061355 Slc12a2 Rbm22 Cd74 Pdgfrb Ppargc1b Sh3tc2 ENSRNOG00000051724
Napg ENSRNOG00000053900 Fech ENSRNOG00000035602 Sec11c Pmaip1 Prelid3a Spire1 Rab27b Mex3c Myo5b Acaa2 Scarna18 Scarna17 LOC120098351 Snord58a Dym ENSRNOG00000058559 Epg5 Hsbp1l1 Nfatc1 Mbp Zfp516 Cyb5a Got2
Cnot1 Setd6 Csnk2a2 Cfap20 Mmp15 Katnb1 Coq9 Ciapin1 Psme3ip1 Rspry1 Nup93 Mcm5 Lpcat2 Fto Rpgrip1l Chd9 ENSRNOG00000059345 Brd7 Heatr3 ENSRNOG00000046982 Siah1 Hdip1 Zfp330 Elmod2 Tecr
Gipc1 Mir1199 Mri1 Nacc1 Trmt1 Nfix Gcdh Dnase2 Trir Dhps Gab1 Otud4 ENSRNOG00000049370 Slc10a7 ENSRNOG00000054321 Ces2 Ces2h Cbfb Elmo3 Hsd11b2 ENSRNOG00000062091 Ripor1 C19h16orf86 Enkd1 Tsnaxip1
Smpd3 ENSRNOG00000055745 Nob1 Zfp90 Wwp2 Psmd7 LOC120098629 Vac14 ENSRNOG00000053935 Hp Rfwd3 Glg1 Snord111 AC112801.2 LOC134478791 Znrf1 Tmem231 Mon1b Maf Necab2 Mbtps1 Gse1 Ca5a Banp Zfpm1
Cyba Aprt Cdh15 Spg7 Chmp1a Spata33 Afg3l1 Ccsap Cog2 C19h1orf198 Ttc13 Arv1 Sipa1l2 Map10 Kcnk1 Rbm34 Pard3 Slf1 Kiaa0825 Cox7c Atg10 Acot12 Cmya5 Tent2 Bhmt
Wdr41 Aggf1 ENSRNOG00000061142 F2r Nsa2 Gfm2 Hexb Tmem171 Map1b Serf1 Ccdc125 Kgd4 Pik3r1 Depdc1b Gpbp1 Ankrd55 Cspg4b ENSRNOG00000047990 ENSRNOG00000052560 Ndufs4 Itga1 Isl1 Mrps30 Oxct1 C6
Ttc33 Slc1a3 Prlr Agxt2 Tars1 ENSRNOG00000041746 ENSRNOG00000046313 Otulin Dnah5 Zfp458 Zfp455 Ca2 Rbisl2 Chmp4c ENSRNOG00000032426 Zfp704 ENSRNOG00000055011 LOC120101358 Hnf4g Ythdf3 Rpl30l3 Pde7a Dnajc5b Nceh1 Fndc3b
Tnik Phc3 Mfn1 Actl6a Ttc14 Mccc1 ENSRNOG00000054039 Ccna2 Nudt6 Afg2a LOC120101257 Ankrd50 Intu Mfsd8 Jade1 Pabpc4l Pcdh10 ENSRNOG00000052002 Setd7 Supt20h Tm4sf4 Wwtr1 Commd2 Siah2 Med12l
Ssr3 Veph1 Scarna7 Nmd3 Bche LOC103694242 Rbm46 Fgg Plrg1 Tmem131l Arfip1 Tmem154 Snord73b Lrba Cd1d1 Kirrel1 Etv3 Pear1 Ntrk1 Prcc Mrpl24 Mef2d LOC120101251 Glmp Pmf1
ENSRNOG00000041875 Rab25 ENSRNOG00000052910 Scarna4 Rnu6-632 ENSRNOG00000020232 Syt11 Gon4l Pklr ENSRNOG00000036423 Efna1 Dcst1 Hax1 ENSRNOG00000059481 Ubap2l Cfap141 Tpm3 Rab13 Jtb Slc39a1 Crtc2 Gatad2b Ints3 Npr1 Snapin
Riiad1 Cgn Pi4kb Psmd4 ENSRNOG00000057843 ENSRNOG00000049706 Tars2 Rprd2 Mrps21 Anp32e Bola1 ENSRNOG00000047898 ENSRNOG00000060619 ENSRNOG00000052555 ENSRNOG00000054132 ENSRNOG00000053081 ENSRNOG00000059367 ENSRNOG00000051852 ENSRNOG00000060441 Gphra Acp6 Bcl9 ENSRNOG00000015222 Vtcn1 Ttf2
Slc22a15 Vangl1 Hipk1 Cept1 Dram2 ENSRNOG00000051467 Csf1 Gstm1 Gstm4 Gnai3 Sort1 Wdr47 Prpf38b Dph5 ENSRNOG00000048240 Dbt Plppr4 Palmd AABR07013165.1 Gclm Dnttip2 Pde5a Arln Synpo2 Sec24b
Fam241a Gar1 Ostc Papss1 ENSRNOG00000036958 Ppa2 Bdh2 Cisd2 Ube2d3 Manba Ppp3ca Dnajb14 Dapp1 Trmt10a Adh7 Adh4 ENSRNOG00000061086 Pdlim5 Gbp3 Gtf2b Syde2 Ctbs ENSRNOG00000059921 Gipc2 ENSRNOG00000050050
Snord45b Cryz Tyw3 ENSRNOG00000057089 Tmlhe Clic2 ENSRNOG00000000748 RT1-M3-1 Ubd Gabbr1 ENSRNOG00000058072 Rpp21 ENSRNOG00000000787 RT1-T24-3 Gnl1 Prr3 Mrps18b Ppp1r10 ENSRNOG00000000812 ENSRNOG00000052534 Ddr1 Psors1c2 Psmb8 RT1-Bb Pbx2
Ppt2 Tnxb ENSRNOG00000052301 ENSRNOG00000051158 Ehmt2 Snord83 Hspa1a ENSRNOG00000000723 Vwa7 Gpank1 LOC134478792 Aif1 Tapbp Cuta Srpk1 Kctd20 Mtch1 Smim29 Ilrun ENSRNOG00000061557 Tead3 Fkbp5 Zfand3 Glo1 Tff1
Ndufv3 ENSRNOG00000049970 Agpat3 Pwp2 Gatd3a Cfap410 Pttg1ip Itgb2 Adarb1 ENSRNOG00000057037 Mcm3ap Ybey C20h21orf58 Pcnt ENSRNOG00000060382 Dip2a Ggt5 Lrrc75b Specc1l Ipmk Cisd1 Ube2d1 Tfam ENSRNOG00000041291 Ank3
Cdk1 Egr2 Nrbf2 Pbld1 ENSRNOG00000052337 Calhm5 ENSRNOG00000056428 P4ha1 Ddit4 Eif4ebp2 LOC120099075 Kifbp Ddx21 Dcbld1 Gopc ENSRNOG00000061091 Fam184a Tbc1d32 Gja1 Pkib Nt5dc1 Tube1 Fam229b Traf3ip2 Rpf2
ENSRNOG00000054936 Sesn1 Cep57l1 Armc2 Sec63 Pdss2 Cdc40 Wasf1 Rtn4ip1 Qrsl1 AABR07045487.1 Prep ENSRNOG00000050735 ENSRNOG00000056040 ENSRNOG00000059773 Zmynd19 Stpg3 Rnf208 Uap1l1 Entpd2 ENSRNOG00000013895 Ptgds ENSRNOG00000016723 Bmyc Glt6d1
Gpsm1 Dnlz ENSRNOG00000052912 Rexo4 Sardh Rxra Mrps2 Gtf3c5 Spaca9 Ak8 Barhl1 Ttf1 Med27 Slc27a4 AC114363.1 Pkn3 Zdhhc12 Tbc1d13 Phyhd1 Dolk Dolpp1 Ier5l ENSRNOG00000059375 Asb6 Tor1b
Tor1a Abl1 Exosc2 Fubp3 Gpr107 Uck1 ENSRNOG00000060208 Dnm1 Eeig1 ENSRNOG00000049110 Snora65 Zbtb43 Hspa5 ENSRNOG00000059802 C5l1 Gsn ENSRNOG00000046137 Wdr38 Zeb2 Acvr2a Nmi Rif1 Nr4a2 Baz2b Cd302
ENSRNOG00000048524 Tank Psmd14 Fign LOC120102112 ENSRNOG00000052018 ENSRNOG00000058327 Ssb ENSRNOG00000060572 Mettl8 Dcaf17 Metap1d Dlx1 Pdk1 Map3k20 Ola1 Atf2 Mir10b Cwc22 ENSRNOG00000052515 Itga4 Zc3h15 Itgav ENSRNOG00000045557 Ube2l6
Slc43a1 Slc43a3 Cnot12 Ptprj Nup160 Slc39a13 Spi1 Acp2 Ckap5 F2 Arhgap1 Dgkz Phf21a Pex16 Slc35c1 Tp53i11 ENSRNOG00000053165 C3h11orf96 Ttc17 Api5 Traf6 Pamr1 Pdhx Apip Ehf
Cat ENSRNOG00000052209 Cd59b C3h11orf91 Prrg4 ENSRNOG00000058767 Dnajc24 Lgr4 Scg5 Arhgap11a Meis2 ENSRNOG00000058999 ENSRNOG00000057230 Pak6 Gchfr ENSRNOG00000025980 Spint1 Vps18 Rtf1 Mapkbp1 Vps39 Ttbk2 Ubr1 ENSRNOG00000061523 ENSRNOG00000012419
Tubgcp4 Pdia3 Catsper2 Rnu105c ENSRNOG00000052353 B2m Duoxa1 Sema6d Myef2 Shc4 Gabpb1 Usp8 Blvra Itpripl1 Fahd2a Mal Mertk Tmem87b Chchd5 Ckap2l Sirpa Idh3b Ddrgk1 Dnaaf9 Cenpb
Cdc25b Prnd Hao1 Tmx4 Rplp1 Macrod2 Snord17 Snx5 Mgme1 Zfp133 Polr3f Rin2 Crnkl1 Cfap61 Foxa2 Acss1 Gins1 Nanp Csnk2a1 Tbc1d20 Rbck1 ENSRNOG00000007520 Tpx2 Kif3b Commd7
Snta1 Necab3 Pxmp4 LOC120102001 Gss Trpc4ap Edem2 Epb41l1 Tgif2 Mtcl2 Samhd1 Nnat Ctnnbl1 Tgm2 Snora71c ENSRNOG00000051558 Actr5 ENSRNOG00000052767 Plcg1 Srsf6 Ywhab Tomm34 Ube2c Ctsa Pltp
Zfp335 ENSRNOG00000035323 Znfx1 Snord12c Snord12 LOC147995821 ENSRNOG00000060501 Dpm1 Mocs3 Sall4 Zfp64 Zfp217 Pfdn4 Vapb Ctsz Fam217b Ppp1r3d Mir124-3 Ythdf1 Arfgap1 Srms Rtel1 Zbtb46 Rgs19 Pcmtd2
Il6 ENSRNOG00000061925 Kmt2c Galntl5 Klhl7 Rint1 Pus7 Kmt2e LOC120102619 Fam185a Gsap Ptpn12 Rsbn1l Tmem60 Phtf2 ENSRNOG00000052731 Sema3c Hgf Pclo Dmtf1 Crot Cfap69 Cdk14 Gatad1 Casd1
Pon1 Asb4 Pon3 Pon2 Pdk4 C1galt1 Ica1 Coxfa4 Phf14 Thsd7a Mdfic Cftr Tes Capza2 Tspan12 Ptprz1 Arf5 Fscn3 Snd1 Calu Tspan33 Ahcyl2 Strip2 Klhdc10 ENSRNOG00000054990
Exoc4 Slc35b4 Akr1b1 Agbl3 ENSRNOG00000052478 ENSRNOG00000013944 Luc7l2 LOC120102490 Klrg2 Parp12 Ephb6 Casp2 Epha1 Cul1 Ezh2 Zfp282 Zfp467 Rarres2 Gpnmb Ccdc126 Hibadh Fkbp14 Plekha8 Znrf2 Nod1
Ggct Mindy4 Lsm5 Rps7-ps20 Nap1l5 Tigd2 ENSRNOG00000054524 Rpia Kdm3a Mrpl35 Immt Snord94 St3gal5 Tmem150a Vamp5 Retsat Elmod3 AABR07060980.1 Ctnna2 ENSRNOG00000060801 Gcfc2 Mthfd2 Bola3 Tet3 AC095078.1
Timcc Tia1 Anxa4 Nfu1 Gfpt1 ENSRNOG00000052860 Mgll ENSRNOG00000056075 Zxdc Cfap100 Hdac11 ENSRNOG00000056263 Arl6ip5 ENSRNOG00000043588 Rybp ENSRNOG00000056274 Crbn Bhlhe40 Arl8b Edem1 Ssuh2 Setd5 Camk1 Il17rc Brk1
Vhl Mbd4 Ift122 ENSRNOG00000061987 Zfand4 Zfp422 Depp1 Rassf4 Csgalnact2 Bms1 Ninj2 Il17ra Hdhd5 Slc6a13 Phc1 Foxj2 Lpcat3 Scarna12 Ptms AC115420.4 Zfp384 Nop2 Iffo1 Mrpl51 Plekhg6
ENSRNOG00000058192 Rhno1 Itfg2 Clec2d Clec12a Smim10l1 Etv6 Borcs5 Cdkn1b Fam234b Gucy2c Pik3c2g ENSRNOG00000053420 Sox5 ENSRNOG00000009338 Rassf8 Ccdc91 Sinhcaf Xkr9 ENSRNOG00000059601 Slco5a1 Mybl1 Rrs1 Sdr16c5 Sdr16c6
ENSRNOG00000048776 Asph ENSRNOG00000053937 ENSRNOG00000055469 Tp53inp1 Dpy19l4 Tmem67 Lrrc69 Otud6b Osgin2 Cpne3 Rmdn1 ENSRNOG00000055803 Orc3 Mob3b ENSRNOG00000060671 Topors Bag1 Chmp5 Myorg Dnai1 Fam219a Dctn3 Fancg Arhgef39
Creb3 Tln1 Rgp1 Gba2 Fam221b Hrct1 Polr1e Dcaf10 ENSRNOG00000044636 Xpa Acnat2 Baat Nipsnap3b Abca1 Fsd1l Tmem38b LOC148005809 Palm2akap2 C5h9orf152 Susd1 Ptbp3 ENSRNOG00000049085 Snx30 ENSRNOG00000051081 Bspry
Ambp Orm1 Akna Whrn Tmem268 Trim32 Tle1 Rasef Dmac1 Ttc39b Psip1 Plaa Ift74 Usp1 Ror1 Pcsk9 Tceanc2 Tmem59 Dio1 Cpt2 Echdc2 Rnu6-67 Prpf38a Btf3l4 Osbpl9
ENSRNOG00000056344 Spata6 Slc5a9 Foxd2 ENSRNOG00000051636 Cmpk1 ENSRNOG00000057688 Pdzk1ip1 ENSRNOG00000060975 Mob3c Pomgnt1 Ipp Tmem69 Ccdc17 Nasp Tesk2 Hpdl Kif2c Slc6a9 Ipo13 C5h1orf210 NEWGENE_1311937 Ppcs Zmynd12 Foxo6
Mir30e Exo5 Zfp69 Smap2 Ppt1 Mfsd2a Mycl Ndufs5 Akirin1 Pou3f1 Yrdc C5h1orf122 Snip1 Meaf6 Mrps15 ENSRNOG00000026978 ENSRNOG00000025716 Trappc3 Ago3 Ago1 Zmym4 A3galt2 Zbtb8os Rbbp4 LOC120103253
ENSRNOG00000058849 Tinagl1 Pum1 LOC120103260 ENSRNOG00000032018 Ythdf2 LOC120103261 ENSRNOG00000056898 ENSRNOG00000047303 Stx12 Slc9a1 ENSRNOG00000047983 Pigv Sh3bgrl3 Cnksr1 Extl1 Ifnlr1 ENSRNOG00000027976 Hmgcl Gale Rpl11 Kdm1a C1qc LOC120103324 Hspg2
Rnf186 Tmco4 ENSRNOG00000042696 Mrto4 Emc1 Tas1r2 Arhgef10l ENSRNOG00000054390 Cplane2 Epha2 Zbtb17 ENSRNOG00000060917 Plekhm2 Agmat Casp9 Fhad1 Pramef8 Vps13d Tnfrsf1b Fbxo44 Fbxo2 Mtor Exosc10 LOC148006153 Tardbp
Pex14 Kif1b Tmem201 Slc25a33 ENSRNOG00000054768 Slc2a5 Rere Mir6332 Rnvu1-33l1 Per3 Zbtb48 Plekhg5 Tnfrsf14 Rer1 Morn1 ENSRNOG00000055931 Nadk Mib2 Vwa1 Ccnl2 Acap3 Pusl1 Ube2j2 Ttll10 Crim1
Strn Cdc42ep3 Rmdn2 Ttc39d Srsf7 Thumpd2 ENSRNOG00000054592 ENSRNOG00000061808 LOC120093446 Msh2 Epcam Msh6 Fbxo11 Nrxn1 Fam98a Ltbp1 Ttc27 Yipf4 Spast Dpy30 Pcare Slc4a1ap Supt7l Khk Agbl5
Cib4 Hadha Rab10 Kif3c Dnmt3a ENSRNOG00000061354 Efr3b Wdcp Fam228b Pfn4 ENSRNOG00000055154 Tdrd15 Ldah Sdc1 Ttc32 Ddx1 E2f6 Pdia6 Rrm2 Rnaseh1 Adi1 Eipr1 Pxdn Tmem18 Prkar2b
Crppa Agmo Zfp277 Ap4s1 Strn3 Heatr5a Dtd2 LOC120093303 ENSRNOG00000046391 Prorp Ppp2r3c Nfkbia ENSRNOG00000008225 ENSRNOG00000048292 Mipol1 Prps1l3 Sec23a ENSRNOG00000038832 ENSRNOG00000051425 ENSRNOG00000032720 Nemf ENSRNOG00000004791 Sos2 AABR07064867.2 Gpx2
Atp6v1d Eif2s1 Plekhh1 Arg2 Vti1b Rdh11 Susd6 Slc10a1 Ttc9 Pcnx1 Dpf3 Psen1 Riox1 Pnma1 Ptgr2 ENSRNOG00000046595 Ylpm1 Acyp1 Tgfb3 Ift43 Angel1 ENSRNOG00000055422 ENSRNOG00000061785 ENSRNOG00000035409 Snora58
Snw1 Gtf2a1 Flrt2 Ptpn21 Nrde2 Calm1 Lgmn Ubr7 Gon7 Serpina10 Serpina6 Serpina3m Serpina3c Serpina3l LOC120093457 Dicer1 Syne3 Bdkrb1 Ccnk Hhipl1 Slc25a47 ENSRNOG00000048809 Exoc3l4 Klc1 Pacs2
Zfp386 ENSRNOG00000005943 Macc1 Naca Atp5f1b ENSRNOG00000033619 ENSRNOG00000061821 Il23a Coq10a Nabp2 LOC120093962 ENSRNOG00000042233 Pa2g4 Ormdl2 Sarnp Cd63 Nfic Mfsd12 Map2k2 Slc39a3 Gng7 Gadd45b Klf16 Atp5f1d Cbarp
Stk11 Gpx4 Arhgap45 Cnn2 Fstl3 Tpgs1 C2cd4c Pglyrp2 Cyp4f17 Cyp4f6 Timp3 Rtcb Abtb3 ENSRNOG00000057536 Cry1 Aldh1l2 Nfyb ENSRNOG00000054383 Pah Parpbp Nup37 Gnptab Bltp3b Apaf1 Ikbip
Cdk17 Hal ENSRNOG00000057175 Snrpf ENSRNOG00000055887 Mrpl42 Eea1 Poc1b Csrp2 Zdhhc17 ENSRNOG00000055879 Atxn7l3b Tspan8 RGD1306474 Mdm2 Slc35e3 Msrb3 Tbk1 Rxylt1 Llph Usp15 Avpr1a ENSRNOG00000054306 ENSRNOG00000047598 Cdk4
Marchf9 Rps26l1 Pip4k2c Nab2 Zbtb39 Sdr9c7 Esco2-ps1 Rpl30 Pop1 Rida Fbxo43 ENSRNOG00000061463 Ywhaz Rrm2b Dcaf13 Slc25a32 Dpys Angpt1 Trps1 ENSRNOG00000041758 ENSRNOG00000004387 Rad21 ENSRNOG00000046124 Dscc1 Deptor
Has2 Rnf139 Mtss1 ENSRNOG00000033680 ENSRNOG00000062162 Ndrg1 ENSRNOG00000062198 Rpl36l1 Arc Lypd2 Lynx1 Ly6e Zfp41 Gli4 Top1mt Gfus Zfp707 Nrbp2 ENSRNOG00000055642 Gpaa1 Hgh1 Hsf1 Bop1 Slc39a4 Vps28
Ppp1r16a Slc33a2 ENSRNOG00000045765 Arhgap39 C7h8orf33 Pole3 Myh9 Txn2 Foxred2 ENSRNOG00000006226 Mpst Lgals2 Triobp Ankrd54 Eif3l C7h22orf23 Polr2f Pick1 Tmem184b Tomm22 Dnal4 Rps19bp1 Tnrc6b Rbx1 L3mbtl2
Polr3h Mir33 Ndufa6 Cyp2d4 Cyp2d5 Cyp2d3 ENSRNOG00000056943 Rrp7a Arfgap3 Pacsin2 Mcat Phf21b Trmu Cerk Selenoo Dennd6b Chkb ENSRNOG00000045580 Arsa Shank3 Slc2a13 Twf1 ENSRNOG00000056137 ENSRNOG00000055438 ENSRNOG00000055003
Slc38a4 Hdac7 Tmem106c Zfp641 Ddx23 Arf3 Tuba1a ENSRNOG00000060728 Tuba1c Troap Racgap1 Cers5 Lima1 Tfcp2 ENSRNOG00000048932 ENSRNOG00000051446 ENSRNOG00000053143 Rpl4-ps1 Krt8 Spryd3 Rarg Slc61a1 Pcbp2 Tarbp2 Hoxc10
ENSRNOG00000052450 Pdgfd Dync2h1 ENSRNOG00000060166 Panx1 Snord5 LOC148003959 ENSRNOG00000051521 Snora25b Snord6 Slc36a4 Zfp26 Zfp266 ENSRNOG00000020442 Icam1 Atg4d Dnm2 Kank2 Elof1 Acp5 ENSRNOG00000049314 Ncapd3 Vps26b Jam3 Zbtb44
Nfrkb ENSRNOG00000034226 Ets1 St3gal4 ENSRNOG00000053126 Ddx25 Msantd2 ENSRNOG00000041369 Tbrg1 ENSRNOG00000047843 Zfp202 Ubash3b ENSRNOG00000008305 Nectin1 ENSRNOG00000060536 C2cd2l Dpagt1 H2ax ENSRNOG00000057300 Hyou1 AC105645.5 Ddx6 Phldb1 Arcn1 Ift46
Ube4a Mpzl2 ENSRNOG00000052246 Zpr1 Bud13 Bco2 ENSRNOG00000054384 Rdx ENSRNOG00000056320 Exph5 C8h11orf65 Dnaja4 Hykk Etfa Hmg20a ENSRNOG00000017460 Snupn Scamp5 Fam219b Csk Ubl7 Sema7a Loxl1 Nptn Pkm
Lrrc49 ENSRNOG00000058023 Kif23 Pias1 Smad6 ENSRNOG00000037352 Tmem185a Rab11a Clpx Mtfmt Spg21 Plekho2 Rbpms2 Oaz2 ENSRNOG00000016561 Trip4 Snx1 Ciao2a Dapk2 Rab8b LOC120094417 Tpm1 LOC148004235 Sltm Adam10
Tcf12 Rfx7 Pigb Rsl24d1 Mapk6 ENSRNOG00000011925 Klhl31 Gsta4 Col12a1 ENSRNOG00000010657 Hmgn3 Tent5a ENSRNOG00000051779 Dop1a Pgm3 Rwdd2a Nt5e Tmed3 Ctsh Adamts7 Chst2 Rnf7 Rasa2 Pxylp1 Slc25a36
ENSRNOG00000046364 Pik3cb Cep70 Armc8 Dzip1l Stag1 Topbp1 Nphp3 Dnajc13 ENSRNOG00000052395 Twf2 Dusp7 Pcbp4 Parp3 Rrp9 Manf Hemk1 Tmem115 ENSRNOG00000016093 Naa80 Rbm5 Apeh Usp4 Usp19 Qars1
Arih2 LOC120094456 Uqcrc1 Nme6 Camp Map4 Smarcc1 Tmie Lrrc2 Ccrl2 LOC120094432 ENSRNOG00000029910 Dlec1 Acvr2b Exog Rpsa Snora6 LOC120094297 Eif1b ENSRNOG00000046358 Ackr2 ENSRNOG00000060043 Zfp105 Limd1 ENSRNOG00000050340
C3 Slc25a23 Khsrp ENSRNOG00000033473 Kdm4b ENSRNOG00000045999 Plin4 Hdgfl2 Mdfi Ccnd3 Ubr2 ENSRNOG00000059527 Cul7 Srf Ttbk1 Slc22a7 Zfp318 Xpo5 Polh Mrps18a Vegfa ENSRNOG00000052724 Slc29a1 Enpp4 ENSRNOG00000054665
ENSRNOG00000059693 Cyp39a1 Slc25a27 LOC120094874 Mir30a ENSRNOG00000057659 ENSRNOG00000028087 Lmbrd1 Plekhb2 Rnvu1-17 Kansl3 ENSRNOG00000023995 ENSRNOG00000056370 Tsga10 Lipt1 Snord89 Map4k4 Il1r2 Mrps9 Fhl2 Nck2 Poglut2 Ercc5 Wdr75 Slc40a1
Mfsd6 Nab1 Cavin2 Ankrd44 Sf3b1 LOC120094958 Orc2 Snord11b Pard3b Nrp2 ENSRNOG00000059971 Mdh1b Fastkd2 Ccnyl1 ENSRNOG00000058926 LOC120094878 ENSRNOG00000057294 ENSRNOG00000058128 Aamp Pnkd Usp37 Cnot9 Cyp27a1 Zfand2b Abcb6
Epha4 Cul3 ENSRNOG00000053377 Col4a4 Ccl20 Pid1 Trip12 Cab39 Itm2c Neu2 Agxt Mab21l4 ENSRNOG00000030738 Bok ENSRNOG00000057499 Lpin2 LOC120094877 AY172581.4 AY172581.15 AY172581.21 AY172581.7 ENSRNOG00000030371 AY172581.12 AY172581.19 ENSRNOG00000034234
Uxt Cfp Araf Usp11 Uba1 Fundc1 Maoa Xk Dynlt3 Plp2 Prickle3 Ubqln2 Mirlet7f2 Mir98 Gpr173 Apex2 ENSRNOG00000061366 Clcn4 Hccs Msl3 Rab9a Gemin8 Rnf138l1 Eif1ax Sh3kbp1
Yy2 Tmem47 ENSRNOG00000038299 Eif2s3 Ophn1 ENSRNOG00000002838 Kif4a Foxo4 ENSRNOG00000003746 Nono LOC120099518 Ercc6l Rps4x Magee1 ENSRNOG00000035627 Cox7b Brwd3 Sh3bgrl4 Nap1l3 Rpl36a Bex3 Serpina7 LOC147998324 Rnf128 Ripply1
Rbm41 ENSRNOG00000060899 Nxt2 Wdr44 Lonrf3 Pgrmc1 Ube2a Upf3b Nkap Mcts1 Utp14a Elf4 Aifm1 Rbmx2 Magea14 ENSRNOG00000060140 Fmr1 LOC120099441 Naa10 Bcap31 Abcd1 Snord61 Kdm5d
